Organism: Caenorhabditis elegans
Source: Alliance of Genome Resources disease annotations
Evidence codes: IEA electronic annotation

Associated genes (1):
- lem-2 (LEM protein 2): implicated via orthology, IEA based on LEMD3 (Hsa)

Disease: Buschke-Ollendorff syndrome
A syndrome characterized by multiple subcutaneous nevi or nodules and osteopoikilosis that has material basis in heterozygous mutation in the LEMD3 gene on chromosome 12q14.3.
Identifier: DOID:0111536
Synonyms: BOS; dermatofibrosis lenticularis disseminata; dermatofibrosis lenticularis disseminata with osteopoikilosis; dermatoosteopoikilosis; disseminated dermatofibrosis with osteopoikilosis; LEMD3-RELATED CONDITION
Parent terms: is a autosomal dominant disease; is a syndrome; is a Isolated Osteopoikilosis
